H3K9me3_ES-Bruce4_mm9_1
Mus musculus (genes given as human orthologs), Harmonizome dataset ENCODE Histone Modification Site Profiles

Set type: histone modification site profile
Association: gene-histone modification site profile associations by modification of histone near gene in cell line
Measurement: histone DNA-binding by ChIP-seq

Genes (348):
ABCA12, ABCC12, ABCG2, ABRACL, ACE3P, ACOT4, ACSL5, ACTL7A, ACTR10, ADAD1, ADGRA2, AEN, AFAP1L2, AIRN, AKAP7, ALPK2, ANGPTL6, ANKRD11, ANKRD45, ANKS6, ARL9, ASH2L, ATF7IP, ATP6V0A4, ATP6V1E1,
ATP8B1, ATXN1L, ATXN7L3B, BCKDHB, BCL3, BGLAP, BRDT, BRIP1, BTC, C11orf16, C1orf53, C20orf96, C7, CACNA1E, CADPS, CATSPER3, CCDC110, CCDC117, CCDC177, CCL11, CCL8, CD163L1, CD209, CD300LG, CD68,
CDKL4, CDKN2C, CDYL, CEP76, CES2, CFAP96, CFTR, CHML, CHRAC1, CLEC12A, CMAHP, CMC1, CNGB3, COL5A2, COX7B2, CPNE1, CPQ, CPXM1, CRYM, CTRC, CXCL8, CXCR2, CYP4A11, CYP4V2, DAZL,
DCTN4, DDIT4L, DDX4, DLD, DNAH6, DNAJA2, DNAJB3P, DNAJC1, DOC2B, DPEP3, DRD3, DYNLL2, E2F6, EDNRB, EID1, EIF5A2, ENDOU, ENPP3, ERCC4, ERV3-1, ESM1, EXT2, FAM3C, FBXO46, FGFBP1,
FKBP6, GAS5, GBGT1, GCNT3, GDF7, GNAS-AS1, GNG10, GPA33, GPAT2, GPR50, GRHL2, GSTA3, GUCA1B, H1-7, H19, HABP4, HAPLN2, HCN1, HDAC2, HELT, HENMT1, HSD17B2, HTR1F, IAPP, IARS2,
IBSP, IFNA13, IGDCC4, IGF2R, IGFBP7, IL3RA, INPP5F, ITGA1, IZUMO1, JPT1, KBTBD6, KBTBD7, KCNK18, KCNQ1OT1, KDM8, KHDC1L, KIF21A, KIF2A, KLHL9, KLKB1, KNG1, KPLCE, KRT13, LEP, LHCGR,
LOC100506944, LUM, MAEA, MAEL, MAML2, MCTS2, MEG3, MEGF10, MEI1, METTL27, MFAP2, MICU2, MIF, MIR127, MIR136, MIR147A, MIR335, MIR432, MKRN3, MLXIPL, MMP10, MPDU1, MPO, MS4A5, MSR1,
MTMR2, MYH8, MYO5B, MYOT, NAP1L5, NAT1, NAT2, NAT8B, NEFM, NETO2, NF2, NHLRC1, NNAT, NPVF, NRROS, NSFL1C, OASL, OC90, ODAPH, OGFOD2, OGN, OLFML1, OR10P1, OR13G1, OR1D2,
OR2AK2, OR52B4, OR52I2, ORC2, OXGR1, PALM2AKAP2, PARP16, PARVA, PCBP2, PCDHA8, PCDHB10, PCDHGB6, PCP4, PDCD7, PDHX, PDPR, PECAM1, PEG10, PEG3, PGK2, PI4K2B, PIAS2, PKD2, PKIG, PLAGL1,
PLCE1, PLK2, PNPLA1, PNPT1, POGK, POMT2, PPP1R14C, PPP1R36, PPP2R2C, PRPF39, PRR23A, PSMG2, PTPDC1, PTPRG, PTPRS, PXT1, RAB37, RBBP8, RBM12, RBM12B, RBMXL1, RCVRN, RFLNA, RIN3, RNF168,
RPL10L, RPL23, RPL39L, RRN3, RTL1, SEC24C, SELENOI, SELENON, SENP6, SERPINB10, SFI1, SFTPD, SGCE, SGK1, SKA1, SLC10A7, SLC12A1, SLC22A14, SLC39A12, SLC51A, SLC60A2, SLFN13, SMIM19, SMYD1, SNORD93,
SNURF, SOX30, SP110, SPIN1, SPMAP2L, SPMIP4, SPO11, SPOP, SPOPL, SPTY2D1, SSX2IP, STAC, STARD3NL, STYXL2, SULT2A1, TAFA1, TANGO6, TBPL1, TCF12, TDRKH, TEAD4, TENM4, TERC, TERF1, TESPA1,
TEX12, TEX55, TG, TGFB2, THBD, THBS1, THUMPD2, TIAM1, TIGD2, TLCD2, TMC1, TMEM267, TMPRSS12, TRANK1, TRIM24, TRIM54, TRIM68, TRPM8, TSLIG3C, TSNAX, TTLL4, TTLL9, TUBA3E, TUG1, UFSP2,
UGT2B28, UIMC1, UNC13C, USP28, USP29, VAMP3, VN1R2, VSNL1, VSX1, WSCD1, WSCD2, XIST, YIPF5, ZBTB37, ZCCHC3, ZNF253, ZNF280B, ZNF280D, ZNF414, ZNF706, ZNF791, ZRSR2P1, ZSCAN5B
